selenotransferase activity
Xenopus laevis, Gene Ontology annotations

Catalysis of the transfer of a selenium-containing group from one compound (donor) to another (acceptor).

Identifier: GO:0016785
Synonyms: transferase activity, transferring selenium-containing groups
Parent terms: is a transferase activity
Child terms with annotated genes: O-phosphoseryl-tRNA(Sec) selenium transferase activity (1)
Aspect: molecular function
Evidence codes: IEA electronic annotation

Genes annotated directly (1):
- sepsecs.L (Sep (O-phosphoserine) tRNA:Sec (selenocysteine) tRNA synthase L homeolog): enables, IEA
